XAGE3 (Homo sapiens): relations recorded in curated interaction databases

XAGE3 interacts with APOC2 (BioGRID) [PMID 33961781]; CFTR (IntAct) [PMID 35156780]; CRMP1 (BioGRID) [PMID 33961781]; CROCCP2 (IntAct/BioGRID) [PMID 28514442, 33961781]; DEFA5 (IntAct/BioGRID) [PMID 28514442, 33961781]; DSCR4 (BioGRID) [PMID 33961781]; EHMT1 (IntAct/BioGRID) [PMID 28514442, 33961781]; EHMT2 (IntAct/BioGRID) [PMID 28514442, 33961781]; GAST (IntAct/BioGRID) [PMID 28514442, 33961781]; GMCL1 (IntAct/BioGRID) [PMID 25416956, 28514442, 31515488, 32296183, 33961781]; GTSE1 (IntAct/BioGRID) [PMID 28514442, 33961781]; HTT (IntAct/BioGRID) [PMID 23275563]; LCE2C (IntAct/BioGRID) [PMID 32296183]; LYZL1 (IntAct) [PMID 25416956]; METAP1D (IntAct/BioGRID) [PMID 28514442, 33961781]; PSMG1 (IntAct/BioGRID) [PMID 28514442, 33961781]; PSMG2 (IntAct/BioGRID) [PMID 28514442, 33961781]; RNPEPL1 (IntAct/BioGRID) [PMID 28514442, 33961781]; RSPRY1 (IntAct/BioGRID) [PMID 28514442, 33961781]; WIZ (IntAct/BioGRID) [PMID 28514442, 33961781]; ZNF644 (IntAct/BioGRID) [PMID 28514442, 33961781].